Polydipsia
Rattus norvegicus, Rat Genome Database disease ontology annotations

Excessive thirst manifested by excessive fluid intake. It is characteristic of many diseases such as DIABETES MELLITUS; DIABETES INSIPIDUS; and NEPHROGENIC DIABETES INSIPIDUS. The condition may be psychogenic in origin.

Identifier: DOID:9006727
Synonyms: Polydipsias
Parent terms: is a Signs and Symptoms; is a Pathologic Processes
Evidence codes: ISO sequence orthology

Genes annotated directly (13):
- Kcnq4 (potassium voltage-gated channel subfamily Q member 4): ISO from ClinVar PMID:25741868
- Cyp11b3 (cytochrome P450, family 11, subfamily b, polypeptide 3): ISO from ClinVar PMID:15240589
- Atp6v0a4 (ATPase H+ transporting V0 subunit a4): ISO from ClinVar PMID:25741868
- Setd5 (SET domain containing 5): ISO from ClinVar PMID:28492532
- Hnf4a (hepatocyte nuclear factor 4, alpha): ISO from ClinVar PMID:10768098
- Clcn5 (Cl-/H+ antiporter 5): ISO from ClinVar
- Hnf1b (HNF1 homeobox B): ISO from ClinVar PMID:25741868
- Avpr2 (arginine vasopressin receptor 2): ISO from ClinVar PMID:10770218
- Lepr (leptin receptor): ISO from CTD PMID:30689163
- Pdx1 (pancreatic and duodenal homeobox 1): ISO from ClinVar PMID:25741868
- Abcc8 (ATP binding cassette subfamily C member 8): ISO from ClinVar PMID:10204114
- Lep (leptin): ISO from CTD PMID:25086370
- Slc4a1 (solute carrier family 4 member 1 (Diego blood group)): ISO from ClinVar PMID:11934690
